Organism: Canis lupus familiaris
Source: Gene Ontology annotations
Aspect: molecular function
Evidence codes: IBA biological aspect of ancestor; IEA electronic annotation; ISA sequence alignment

Genes annotated directly (1):
- KCNMA1: enables, IBA; IEA; ISA PMID:8973172

Shown not to apply (1):
- KCNU1: enables, IBA

GO term: large conductance calcium-activated potassium channel activity
Enables the transmembrane transfer of potassium by a channel with a unit conductance of 100 to 220 picoSiemens that opens in response to stimulus by concerted actions of internal calcium ions and membrane potential. Large conductance calcium-activated potassium channels are less sensitive to calcium than are small or intermediate conductance calcium-activated potassium channels. Transport by a channel involves catalysis of facilitated diffusion of a solute (by an energy-independent process) involving passage through a transmembrane aqueous pore or channel, without evidence for a carrier-mediated mechanism.
Identifier: GO:0060072
Synonyms: BK calcium-activated potassium channel activity; BK KCa channel activity; large conductance KCa channel activity
Parent terms: is a calcium-activated potassium channel activity
